Organism: Saccharomyces cerevisiae
Source: YeastEnrichr library GO Biological Process 2018
Set type: genes annotated to a Gene Ontology biological process

Genes (12):
PSY3 CSM2 REV1 REV3 RAD30 RAD6 RAD5 SHU2 RAD18 POL30 OGG1 REV7

Gene list: error-free translesion synthesis (GO:0070987)
